# Essential Tremor

Organism: Homo sapiens
Source: Harmonizome dataset DisGeNET Gene-Disease Associations
Set type: disease
Association: gene-disease associations curated from genetic association studies
Measurement: genetic association by data aggregation from genome-wide association and other genetic association studies

A movement disorder that causes involuntary tremors, especially in the hands. It occurs alone without other neurological signs and symptoms. (Human Disease Ontology, DOID_4990)

Genes (117):
ABCB6, ADH1B, AKR1A1, ALAD, ANO3, APOB, ASXL1, ATXN1, ATXN2, ATXN3, BDNF, C9orf72, CACNA1A, CACNA1G, CALM1, CALM2, CALM3, CAPG, CAV3, CCDC62, CD46, CHCHD2, CHM, CIT, CNR1,
CTNNA3, CYP2C18, CYP2C19, CYP2C8, CYP2C9, CYP2D6, DNAJC13, DRD3, EPO, EWSR1, FGF20, FMR1, FUS, GABBR1, GABRA1, GABRA4, GABRE, GABRQ, GABRR1, GABRR2, GABRR3, GBA1, GK5, GSTP1, HCN1,
HIP1R, HMOX1, HMOX2, HNMT, HPGDS, HS1BP3, HTRA2, IGFALS, IL1B, KCNS2, LINGO1, LINGO2, LINGO4, LOC100996717, LRP2, LRRK1, LRRK2, LRRTM3, LY6E, MAK16, MAPT, MC1R, MCF2L, MTHFR, NDUFS7,
NTRK2, PAFAH1B1, PANK2, PDSS1, PICALM, PITX3, PNO1, PON1, PPARGC1A, PPP2R2B, PRKN, PTBP1, RBMS3, RPGRIP1L, RTN4R, SCN11A, SCN4A, SCN8A, SEPHS1, SF3B1, SLC1A2, SLC1A3, SLC38A7, SLC6A3, SMS,
SMUG1, SNAP91, SNCA, SOD1, SORT1, SPCS3, SRRM2, STK32B, STS, TBX4, TENM4, TET2, TREM2, TWNK, VIM, VPS35, YWHAE

Link: https://www.disgenet.org/browser/0/1/0/C0270736
